Set: CUL4B
Species: Homo sapiens
Database: Harmonizome dataset NURSA Protein-Protein Interactions
Description: cullin 4B. This gene is a member of the cullin family. The encoded protein forms a complex that functions as an E3 ubiquitin ligase and catalyzes the polyubiquitination of specific protein substrates in the cell. The protein interacts with a ring finger protein, and is required for the proteolysis of several regulators of DNA replication including chromatin licensing and DNA replication factor 1 and cyclin E. Multiple transcript variants encoding different isoforms have been found for this gene. [provided by RefSeq, Jul 2008] (NCBI Entrez Gene Database, 8450)
Link: http://www.ncbi.nlm.nih.gov/gene/8450
Set type: interacting protein
Association: protein-protein associations by co-occurrence of proteins in complexes recovered using IP-MS
Measurement: protein complex by immuno-precipitation followed by mass spectrometry

Genes (2):
KIF21A, CENPH
